biotin metabolic process
Gallus gallus, Gene Ontology annotations

The chemical reactions and pathways involving biotin, cis-tetrahydro-2-oxothieno(3,4-d)imidazoline-4-valeric acid; the (+) enantiomer is very widely distributed in cells and serves as a carrier in a number of enzymatic beta-carboxylation reactions.

Identifier: GO:0006768
Synonyms: biotin metabolism; vitamin B7 metabolic process; vitamin B7 metabolism; vitamin H metabolic process; vitamin H metabolism
Parent terms: is a sulfur compound metabolic process; is a monocarboxylic acid metabolic process
Aspect: biological process
Evidence codes: IBA biological aspect of ancestor; IEA electronic annotation

Genes annotated directly (2):
- BTD (biotinidase): involved in, IBA
- SLC5A6 (solute carrier family 5 member 6): involved in, IEA
